# G protein activity

Organism: Xenopus tropicalis
Source: Gene Ontology annotations
Aspect: molecular function
Evidence codes: IEA electronic annotation

A molecular function regulator that cycles between active GTP-bound and inactive GDP-bound states. In its active state, binds to a variety of effector proteins to regulate cellular processes. Intrinsic GTPase activity returns the G protein to its GDP-bound state. The return to the GDP-bound state can be accelerated by the action of a GTPase-activating protein (GAP).

Genes annotated directly: enables, IEA (72):
- rab27a (RAB27A, member RAS oncogene family)
- cdc42 (cell division cycle 42)
- rab23 (RAB23, member RAS oncogene family)
- hras (HRas proto-oncogene, GTPase)
- rap1a (RAP1A, member of RAS oncogene family)
- rab8b (RAB8B, member RAS oncogene family)
- rab35l (RAB35, member RAS oncogene family like)
- rab3d (RAB3D, member RAS oncogene family)
- XB5824245 (provisional ortholog of RERG like)
- rab3b (RAB3B, member RAS oncogene family)
- rab30 (RAB30, member RAS oncogene family)
- rap2c (RAP2C, member of RAS oncogene family)
- rab26 (RAB26, member RAS oncogene family)
- rac3 (Rac family small GTPase 3)
- rab5b (RAB5B, member RAS oncogene family)
- rab40c (RAB40C, member RAS oncogene family)
- rab19 (RAB19, member RAS oncogene family)
- rab44 (RAB44, member RAS oncogene family)
- rala (v-ral simian leukemia viral oncogene homolog A (ras related))
- rab35 (RAB35, member RAS oncogene family)
- krasl (KRAS proto-oncogene, GTPase like)
- ralb (v-ral simian leukemia viral oncogene homolog B)
- rab11b (RAB11B, member RAS oncogene family gene 1)
- rab10l (RAB10, member RAS oncogene family like)
- rap2a (RAP2A, member of RAS oncogene family)
- rab3c (RAB3C, member RAS oncogene family)
- rac1 (Rac family small GTPase 1)
- rab37 (RAB37, member RAS oncogene family)
- rab18 (RAB18, member RAS oncogene family)
- rab33a (RAB33A, member RAS oncogene family)
- rab15 (RAB15, member RAS oncogene family)
- rerg (RAS like estrogen regulated growth inhibitor)
- rap1b (RAP1B, member of RAS oncogene family)
- rab8a (RAB8A, member RAS oncogene family)
- sar1a (secretion associated, Ras related GTPase 1A)
- rab28 (RAB28, member RAS oncogene family)
- rhoa (ras homolog family member A)
- rasef (RAS and EF-hand domain containing)
- rab36 (RAB36, member RAS oncogene family)
- rergl (RERG/RAS-like)
- rab40b (RAB40B, member RAS oncogene family)
- rab10 (RAB10, member RAS oncogene family)
- rab11a (RAB11A, member RAS oncogene family)
- rit1 (Ras-like without CAAX 1)
- rab5a (RAB5A, member RAS oncogene family)
- rab20 (RAB20, member RAS oncogene family)
- rab3a (RAB3A, member RAS oncogene family)
- rab11b.2 (RAB11B, member RAS oncogene family, gene 2)
- rab34 (RAB34, member RAS oncogene family)
- LOC100488596 (ras-like protein family member 11A-like)
- rab27b (RAB27B, member RAS oncogene family)
- kras (KRAS proto-oncogene, GTPase)
- rab33b (RAB33B, member RAS oncogene family)
- rab9a (RAB9A, member RAS oncogene family)
- rab9b (RAB9B, member RAS oncogene family)
- sar1b (secretion associated, Ras related GTPase 1B)
- rab13 (RAB13, member RAS oncogene family)
- rab4b (RAB4B member RAS oncogene family)
- rasl11a (RAS like family 11 member A)
- rasl10b (RAS like family 10 member B)
- rasl12 (RAS-like family 12)
- rergl2 (RAS like estrogen regulated growth inhibitor like 2)
- rab24 (RAB24, member RAS oncogene family)
- rap2b (RAP2B, member of RAS oncogene family)
- rab5c (RAB5C, member RAS oncogene family)
- rac2 (Rac family small GTPase 2)
- rabl2b (RAB, member of RAS oncogene family like 2B)
- rab14 (RAB14, member RAS oncogene family)
- rabl3 (RAB, member of RAS oncogene family-like 3)
- rab12 (RAB12, member RAS oncogene family)
- rasl11b (RAS like family 11 member B)
- nras (neuroblastoma RAS viral (v-ras) oncogene homolog)

Identifier: GO:0003925
Synonyms: signaling G protein activity
Parent terms: is a GTPase activity; is a molecular function regulator activity
